amelogenesis
Bos taurus, Gene Ontology annotations

The process whose specific outcome is the formation of tooth enamel, occurring in two stages: secretory stage and maturation stage.

Identifier: GO:0097186
Synonyms: enamel development
Parent terms: is a odontogenesis of dentin-containing tooth; is a anatomical structure formation involved in morphogenesis
Child terms with annotated genes: enamel mineralization (5)
Aspect: biological process
Evidence codes: IBA biological aspect of ancestor; IEA electronic annotation

Genes annotated directly (7):
- ITGB6 (integrin subunit beta 6): involved in, IEA
- SLC24A4 (solute carrier family 24 member 4): involved in, IEA
- KLK4 (kallikrein related peptidase 4): involved in, IBA; IEA
- MMP20 (matrix metallopeptidase 20): involved in, IBA
- ENAM (enamelin): involved in, IBA
- KLK5 (kallikrein related peptidase 5): involved in, IBA
- RELT (RELT TNF receptor): involved in, IBA; IEA

Further genes annotated to more specific terms (5):
STIM1, AMELY, AMELX, FAM20A, FAM20C
